Organism: Homo sapiens
Source: DisGeNET, all sources
Class: Mental or Behavioral Dysfunction

Score below 0.1, mostly text-mined (13):
FOXP2, APOE, ARSD, AVPR1A, CALML3, DLD, DRD2, VEGFA, CSRP3, COTL1, SHANK3, TBR1, CALHM1

Disease: Communication impairment
UMLS: C0009460
